hsa-miR-3940-5p
Homo sapiens, DIANA-TarBase v9

Targets supported by PAR-CLIP (215):
SH3GLB1, CTDSPL2, NEDD4L, UBE2G1, DCAF16, HOMEZ, RPP40, ISG20L2, FYB2, USF3, ZNF805, CAMK2D, ST6GALNAC5, HIF1A, PCBP2, PCBP3, ZNF92, SACS, RGL1, FRS2, TXN, SAV1, TFDP1, SDE2, TSPYL4,
LTA4H, XPO1, KHDC4, EIF4G1, NHLRC2, LARP4B, TRIM56, CNOT7, AVL9, SERPINB9, RPS16, SEPSECS, EAPP, NOSIP, CAPZB, MRPS18B, ZNF263, UBN2, FDFT1, EMSY, SMARCE1, PIK3CG, ETV3, CNP, OGT,
ZFP36L1, DBF4, RBBP6, SNRPA1, TPD52, GID8, GPRIN3, ARF3, TIGAR, ZNF586, ARHGAP21, NME1-NME2, XPNPEP1, CEP57, CTSC, HIST1H3B, CD164, SOWAHC, MAPK1, DENND6A, TAOK1, NIP7, FZR1, STAMBP, AARS1,
CPSF6, PUM2, LRCH3, MPZL1, ZNF75A, TFAP2A, ZNF718, SSH2, GLCE, CIDEB, IQSEC1, MAT2B, USP14, SZRD1, WASHC5, SAMD9, PCBP1, GALNT5, PANK3, WASL, YIPF5, OAS2, HINT1, PRKCD, FEM1B,
UBIAD1, TUBA1B, JOSD1, CTBP1, ZNF253, PEX13, FNDC3B, ANGEL1, BAZ2A, POGK, ZFP1, SMG6, FER, SP3, DNAJA2, DCAF1, TIMM21, ARHGEF10L, SELENOP, MEN1, PACRGL, MTO1, ARL5B, RC3H2, GREM2,
ZNF829, SKP1, PREP, MSL2, TRIP12, FBXL20, SENP6, LCLAT1, ZNF493, PPARGC1A, COBLL1, EPRS1, SENP5, LASP1, GNPDA2, ELL2, HMGXB4, ZBTB20, COQ6, STK24, MT-ND5, TMPO, PSMB5, S100A11, ATF2,
ATXN7L1, BCLAF1, ATXN7-1, YWHAQ, CDYL, HECTD3, RRM1, E2F4, NCOA3, EGLN1, KPNA1, NFE2L2, UTP4, ATXN2, ZNF107, RPA2, CSNK2A2, TTC39C, PPP1CC, ZNF124, CHD9, CNOT1, ELK3, MSH6, RAB11FIP1,
MAGEB2, MAP3K4, FOXP1, GSK3B, ZNF548, VTA1, PHF11, MSI2, LNPK, TTC33, SETD2, SLC25A32, EIF2AK1, ARMH3, ZNF676, TBCK, ARHGAP1, RIC8A, RFTN1, ZNF429, HNRNPR, SLK, CASP4, TEX10, ITGAL,
DLD, ZNF134, DTWD1, MAVS, AREL1, ZNF627, TXNL1, BUB1, TRMT6, SETD1B, MTMR1, ELP5, NETO2, ZNF567, TSC1
